microRNA set: regulation of epidermal growth factor receptor signaling pathway (GO:0042058)
Species: Mus musculus
Database: miEAA, GO Annotations indirect mature

microRNAs (28):
mmu-miR-544-5p, mmu-miR-374b-5p, mmu-miR-410-3p, mmu-miR-466m-5p, mmu-miR-344e-3p, mmu-miR-466d-5p, mmu-miR-374c-5p, mmu-miR-466i-5p, mmu-miR-3971, mmu-miR-466l-5p, mmu-miR-181a-5p, mmu-miR-466j, mmu-miR-467h, mmu-miR-149-5p, mmu-miR-124-3p, mmu-miR-369-3p, mmu-miR-466k, mmu-miR-466f, mmu-miR-466n-5p, mmu-miR-7b-5p, mmu-miR-466f-5p, mmu-miR-677-5p, mmu-miR-467e-5p, mmu-miR-511-3p, mmu-miR-344d-3p,
mmu-miR-669m-5p, mmu-miR-223-3p, mmu-miR-466h-5p
